Organism: Homo sapiens
Source: ChEA3 tissue library, hematopoietic
Content: genes co-expressed with the factor in samples of this tissue

Co-expressed genes (300):
AC123900.2, RBM22P4, RPS3AP47, DNAJC28, ZNF214, AC097523.1, CYP4F35P, COPG2, RSPH9, S100A11P1, GGTLC2, RICTOR, FAM13A, PDZD7, EEF1A1P25, PCDH11Y, C5AR2, SHLD2P1, CFAP44, CTD-2245F17.3, KIAA0586, DRC9, MAGI2, UNGP1, AL138479.3,
ZNF311, GHR, VSIG1, PIK3C2A, USHBP1, AL354828.2, WDR62, RP11-362B23.1, STX12, SHLD2P3, AC156455.2, TRNAU1AP, TUBBP11, ERVMER34-1, HIPK3, YRDCP3, CYCSP1, ABRA, RP3-449O17.1, CHST6, ACCSL, RP11-79C6.1, OR6X1, RP11-219H23.2, CH17-248H7.3,
CTB-47B8.4, GCNA, RP11-745H7.1, TCF23, PRAMEF2, RP11-597D13.7, KCNJ5, MOBP, ATP5MGP5, RP11-111F16.2, IRF5P1, CTD-2200P10.3, NPR3, FTHL17, AC006994.1, IGLVI-68, MRPS18AP1, SPATA31F1, TSLIG3C, ZNF556, PIF1, RP11-69L16.6, NCBP1, HAVCR1, TSPYL6,
DACT3, CEP57, CRYL1, OPRM1, KRT8P4, RP11-321E2.13, ST8SIA1, CYP4F8, MSANTD1, FBXW12, TLCD2, COLEC12, SSTR2, MGP, CNBD1, APOL3, RP11-989E6.11, CA5A, MCIDAS, CATSPERG, SCRG1, DRAXIN, GGT6, MDS2, HAMP,
AASS, CTD-2195M15.1, RP11-811I15.1, ABRAXAS1, RP11-449D8.3, SLC60A2, PLEKHS1, ANKS4B, HCAR1, AKT2, CFAP53P1, TMEM132A, PDE4C, RP11-44F14.1, HSD17B2, RPLP0P2, TSPAN10, STMND1, MOGAT3, MYO15A, SLITRK2, KIR3DX1, RP11-536C10.14, RBFOX3, HES2,
ARL2BPP3, ZNF843, ZBTB8A, C1orf185, ARHGEF38, WDR17, FAXC, MRPS17P1, MS4A13, BMPR1A, PIGR, RP11-77K12.1, CHST5, HDIP1, IYD, RDH16, ANKS3, RP11-536C10.3, SPIRE1, ZNF793, NPFFR1, FAAP20, RIMS2, CCNYL3, GJC1,
ZNF876P, RBM22P2, GLB1L3, ZNF716, C2CD4A, FER1L5, NLRP8, TMEM191C, KCTD19, PROSER3, RP11-286N22.8, CACNG8, KIF6, ZNF483, ADAMTSL3, AC073065.3, ADAMTS4, PKD1L2, CYP3A5, PCDHB14, AC073621.2, ZNF713, ATP6V0D2, SLC35E3, ADGRF1,
POPDC1, CA14, IQCF1, RP11-209M4.1, PGBD5, DNAI4, CAMK2B, IQANK1, AC016712.1, PCDHB1, CDKL2, CDKL5, RP11-254B13.4, RP11-1016B18.1, FUT2BP, IL12RB1, SULT2A1, RP11-669B18.1, TMEM106B, PRR16, ZNF774, TYRO3, CLOCK, KCNH6, TNFRSF9,
SPIRE2, MGAT4C, AFAP1L1, RP11-365O16.5, PCDHA10, NWD2, NR1I3, PLPP2, P2RX5-TAX1BP3, RP11-113I24.1, ARHGAP28, WTIP, PLEKHD1, SLC35A3, DIXDC1, SCN3B, NFIB, C8orf34, CTRC, STPG1, CACNA1A, NIT1, DMWD, HMGB1P39, VMA12,
GLUD2, ETFBKMT, TMEM192, KCNK3, PRKN, CCDC90B, MINAR2, AC006509.7, SLC14A2, ZDHHC8BP, LINC03042, RP11-390M11.1, BCAS4, DMC1, TMEM130, AP006285.1, AP006285.2, PLA2G4C, TMEM134, PEX26, CFAP221, ST8SIA5, SCD5, ZNF382, FBXO48,
PRR27, HTR3B, CCNB3P1, KIF23, SPATA17, C12orf43, ZNF283, MYH7B, CCDC40, STRA6, MYH11, IZUMO1, DENND2A, TSPY10, RP11-340E6.1, SMIM7, ZNF554, ZNF208, FUT2, SLC4A8, FLT3LG, ZNF114, PSMD10P2, PON3, TRIM72,
CDHR4, CABP4, UEVLD, TRIML2, ZC3H12D, DNAH17, RP11-325K19.2, HMGB1P8, RP11-382D8.5, RP11-229P13.2, LRTM1, PTGR2, RILPL1, SNTB2, RAB4B, CCDC198, CMB9-22P13.1, CFAP74, SLC28A2, DNAH7, ZNF850, FBLIM1, MRPS5, ZBTB8B, ZNF969P

Transcription factor: THAP6 (THAP domain containing 6)
